Organism: Rattus norvegicus
Source: miEAA, GO Annotations indirect mature

microRNAs (5):
- rno-miR-101a-3p
- rno-miR-21-5p
- rno-miR-290
- rno-miR-494-3p
- rno-miR-99a-5p

microRNA set: retina development in camera-type eye (GO:0060041)
